GO term: cerebroside-sulfatase activity
Species: Gallus gallus
Database: Gene Ontology annotations
Description: Catalysis of the reaction: a cerebroside 3-sulfate + H2O = a cerebroside + sulfate.
Identifier: GO:0004098
Synonyms: cerebroside-sulphatase activity
Parent terms: is a sulfuric ester hydrolase activity
Aspect: molecular function
Evidence codes: IEA electronic annotation

Genes annotated directly (1):
- ARSA (arylsulfatase A): enables, IEA
